Gene group: DNA/RNA methyltransferases
Species: Homo sapiens
Database: HGNC gene groups
Identifier: HGNC group 3371
Parent terms: subgroup of Methyltransferase families grouped by substrate

Members (70):
ALKBH8, BCDIN3D, BUD23, CDK5RAP1, CDKAL1, CMTR1, CMTR2, DIMT1, DNMT1, DNMT3A, DNMT3B, DNMT3L, EMG1, FBL, FBLL1, FTSJ1, FTSJ3, HENMT1, LCMT2, MEPCE, METTL1, METTL14, METTL15, METTL16, METTL2A,
METTL2B, METTL3, METTL4, METTL5, METTL6, METTL8, MGMT, MRM1, MRM2, MRM3, NOP2, NSUN2, NSUN3, NSUN4, NSUN5, NSUN6, NSUN7, PCIF1, RNMT, RRP8, SPOUT1, TARBP1, TFB1M, TFB2M, TGS1,
THUMPD2, THUMPD3, TRDMT1, TRMO, TRMT1, TRMT10A, TRMT10B, TRMT10C, TRMT11, TRMT13, TRMT1L, TRMT2A, TRMT2B, TRMT44, TRMT5, TRMT61A, TRMT61B, TRMT9B, TYW3, ZCCHC4
